NONMMUG041242
Mus musculus, miEAA, NPInter mature

microRNAs (8):
- mmu-miR-149-5p
- mmu-miR-296-5p
- mmu-miR-3064-5p
- mmu-miR-3085-3p
- mmu-miR-339-5p
- mmu-miR-423-3p
- mmu-miR-6240
- mmu-miR-876-5p
